Relations of Homo sapiens SPR in curated interaction databases, through Pathway Commons

SPR interacts with AAR2 (BioGRID) [PMID 28515276]; ABHD11 (BioGRID) [PMID 31536960]; ABL1 (BioGRID) [PMID 36736316]; ABL2 (BioGRID) [PMID 36736316]; ACAT2 (BioGRID) [PMID 26344197]; ACO2 (BioGRID) [PMID 35831314]; ADH5 (BioGRID) [PMID 35831314]; AHCYL1 (BioGRID) [PMID 22939629]; ALDH6A1 (BioGRID) [PMID 26344197]; ASS1 (BioGRID) [PMID 22939629]; ATIC (BioGRID) [PMID 26344197]; AURKA (BioGRID) [PMID 36736316]; BCAP31 (IntAct/BioGRID) [PMID 30021884]; BROX (BioGRID) [PMID 35831314]; CAMK2G (HPRD) [PMID 11825621]; CD5 (BioGRID) [PMID 33961781]; CLIC4 (BioGRID) [PMID 31536960]; CMPK1 (BioGRID) [PMID 31536960]; COX17 (BioGRID) [PMID 26344197]; COX4I1 (BioGRID) [PMID 31536960]; CRK (BioGRID) [PMID 22939629]; CRYZ (BioGRID) [PMID 31536960]; DSTN (BioGRID) [PMID 26344197]; DUT (BioGRID) [PMID 26344197]; EFTUD2 (BioGRID) [PMID 28515276].
SPR interacts with ELOC (BioGRID) [PMID 26344197]; FGB (IntAct/BioGRID) [PMID 28514442]; FUBP1 (BioGRID) [PMID 26344197]; FXN (BioGRID) [PMID 31536960]; FYN (BioGRID) [PMID 36736316]; GATD3 (BioGRID) [PMID 31536960, 35831314]; GLRX5 (BioGRID) [PMID 31536960]; GM2A (BioGRID) [PMID 31536960]; GRHPR (BioGRID) [PMID 31536960]; GSTP1 (BioGRID) [PMID 31536960]; HADH (BioGRID) [PMID 31536960]; HINT1 (BioGRID) [PMID 26344197]; HINT2 (BioGRID) [PMID 31536960]; HSPA8 (BioGRID) [PMID 32687490]; HSPE1 (BioGRID) [PMID 26344197]; IDH3G (BioGRID) [PMID 22939629]; IGF1R (BioGRID) [PMID 36736316]; INSR (BioGRID) [PMID 36736316]; KYNU (BioGRID) [PMID 26344197]; LACTB2 (BioGRID) [PMID 31536960]; LAP3 (BioGRID) [PMID 31536960]; LDHA (BioGRID) [PMID 26344197]; LGALS3 (BioGRID) [PMID 26344197]; LTA4H (BioGRID) [PMID 26344197]; LYN (BioGRID) [PMID 36736316].
SPR interacts with LYPLA2 (BioGRID) [PMID 26344197]; MAN2B1 (BioGRID) [PMID 33961781]; MDH1 (BioGRID) [PMID 26344197]; MIF (BioGRID) [PMID 26344197]; MIPEP (BioGRID) [PMID 31536960]; MPST (BioGRID) [PMID 31536960]; MRPL53 (BioGRID) [PMID 22939629]; MTPN (BioGRID) [PMID 31536960]; MYC (BioGRID) [PMID 29467282]; NBR1 (BioGRID) [PMID 33545068]; NDUFA2 (BioGRID) [PMID 22939629]; NENF (BioGRID) [PMID 31536960]; NUP35 (BioGRID) [PMID 32344865]; PARK7 (BioGRID) [PMID 31536960]; PCMT1 (BioGRID) [PMID 26344197]; PDCD6IP (BioGRID) [PMID 26344197]; PEBP1 (BioGRID) [PMID 26344197]; PER2 (BioGRID) [PMID 35122331]; PFN1 (BioGRID) [PMID 35831314]; PIH1D1 (BioGRID) [PMID 28515276]; PIN1 (BioGRID) [PMID 26344197]; PLK4 (BioGRID) [PMID 36736316]; PMPCA (BioGRID) [PMID 31536960]; POLDIP2 (BioGRID) [PMID 31536960]; PPM1G (BioGRID) [PMID 22939629].
SPR interacts with PRDX1 (BioGRID) [PMID 26344197]; PRDX2 (BioGRID) [PMID 26344197]; PRDX5 (BioGRID) [PMID 26344197]; PRDX6 (BioGRID) [PMID 26344197]; PSMD3 (BioGRID) [PMID 26344197]; PTRHD1 (BioGRID) [PMID 31536960]; QDPR (BioGRID) [PMID 26344197]; RAD23B (BioGRID) [PMID 22939629]; RNF31 (IntAct) [PMID 30561431]; SBDS (BioGRID) [PMID 22939629]; SCO2 (BioGRID) [PMID 22939629]; SERPINH1 (BioGRID) [PMID 26344197]; SMAD4 (BioGRID) [PMID 31932471]; SOD1 (BioGRID) [PMID 26344197]; SRC (BioGRID) [PMID 36736316]; SRPRB (BioGRID) [PMID 22939629]; SUGP1 (BioGRID) [PMID 22939629]; SUMO2 (BioGRID) [PMID 32786267]; TAGLN2 (BioGRID) [PMID 26344197]; TEC (BioGRID) [PMID 36736316]; TKT (BioGRID) [PMID 26344197]; TPP1 (BioGRID) [PMID 31536960]; TRIM67 (BioGRID) [PMID 36215168]; UCHL1 (BioGRID) [PMID 31536960]; UFC1 (BioGRID) [PMID 26344197].
SPR interacts with UFM1 (BioGRID) [PMID 26344197]; VPS35 (IntAct) [PMID 24980502]; YES1 (BioGRID) [PMID 36736316]; YKT6 (BioGRID) [PMID 26344197]; YWHAQ (BioGRID) [PMID 15161933]; YWHAZ (IntAct) [PMID 15161933]; ZRANB1 (BioGRID) [PMID 35944360].